Organism: Homo sapiens
Source: Rat Genome Database disease ontology annotations
Evidence codes: EXP inferred from experiment; IAGP association of genotype and phenotype; IEP expression pattern; IMP mutant phenotype; ISO sequence orthology

Genes annotated directly (14):
- GP6 (glycoprotein VI platelet): IEP PMID:24325877
- F3 (coagulation factor III, tissue factor): IMP PMID:19535796
- VWF (von Willebrand factor): ISO PMID:20439183 | disease progression, IEP PMID:21153061
- ITGB3 (integrin subunit beta 3): IEP PMID:18234279
- C3 (complement C3): treatment, ISO PMID:11532096
- FGG (fibrinogen gamma chain): IEP PMID:17038160
- CFH (complement factor H): IAGP PMID:18557729
- MTHFR (methylenetetrahydrofolate reductase): susceptibility, IAGP PMID:19448163
- ADAMTS13 (ADAM metallopeptidase with thrombospondin type 1 motif 13): EXP from CTD PMID:14625834; ISO PMID:41915891
- NOS3 (nitric oxide synthase 3): ISO PMID:10908153
- CFI (complement factor I): IAGP PMID:18557729; IAGP from ClinVar PMID:25741868
- VEGFA (vascular endothelial growth factor A): EXP from CTD PMID:22808199
- CPB2 (carboxypeptidase B2): IAGP PMID:17327284
- NOS2 (nitric oxide synthase 2): ISO PMID:10908153

Further genes annotated to more specific terms (81):
PRF1, CFHR5, COL4A5, TNFRSF13B, PTPN22, FCGR3A, IL1A, F2, EPO, FCGR2B, GP9, CD86, CD40LG, SOCS1, C3AR1, CFHR1, FCGR2A, CFHR3, IKZF1, HLA-DQB1, CD46, MYH9, CD36, CCL3, PLAT,
CD40, ALB, IL6, CFB, CCL2, C2, BAAT, GSTT1, CFHR2, LPIN2, THBD, HP, HLA-DRB1, ABCC2, TGFB1, DGKE, GSTM1, C1GALT1C1, MIR130A, IL10, MIR409, DNMT3B, IL1B, FOS, TFPI,
ITGA2B, LRBA, DOCK8, GP1BA, FAS, PECAM1, DPYD, PLA2G7, PLA2R1, IL18, IL1RN, PKD1, SMARCAL1, MBL2, IL33R, AP4M1, LAMB2, PROC, PF4, IL2, TSEN2, NPHP4, TMEM67, AP3B1, SLC35A2,
NFKB1, DNMT3A, IL4, NQO1, TNF, COL4A4

Disease: Thrombotic Microangiopathies
Diseases that result in THROMBOSIS in MICROVASCULATURE. The two most prominent diseases are PURPURA, THROMBOTIC THROMBOCYTOPENIC; and HEMOLYTIC-UREMIC SYNDROME. Multiple etiological factors include VASCULAR ENDOTHELIAL CELL damage due to SHIGA TOXIN; FACTOR H deficiency; and aberrant VON WILLEBRAND FACTOR formation.
Identifier: DOID:9000326
Synonyms: thrombotic microangiopathy
Parent terms: is a thrombocytopenia
Child terms with annotated genes: hemolytic-uremic syndrome (47); Thrombocytopenic Purpura (52)
